Lung Diseases, Fungal
Homo sapiens, Harmonizome dataset HuGE Navigator Gene-Phenotype Associations

Set type: phenotype
Association: gene-phenotype associations by automated GWAS curation
Measurement: genetic association by text-mining

Genes (20):
TLR2, TLR6, CLEC6A, TNFRSF1B, TNF, CCR2, CCL2, LTA, CLEC7A, TLR1, IL1A, IL6, IL10, IL1B, TLR9, IL1RN, PLG, TNFRSF1A, CD209, TLR4
